positive regulation of mast cell activation
Bos taurus, Gene Ontology annotations

Any process that activates or increases the frequency, rate, or extent of mast cell activation.

Identifier: GO:0033005
Parent terms: is a positive regulation of leukocyte activation; is a regulation of mast cell activation
Regulates: positively regulates mast cell activation
Child terms with annotated genes: positive regulation of mast cell activation involved in immune response (1); positive regulation of mast cell activation by Fc-epsilon receptor signaling pathway (1)
Aspect: biological process
Evidence codes: IEA electronic annotation

Genes annotated directly (2):
- CD226 (CD226 molecule): involved in, IEA
- NECTIN2 (nectin cell adhesion molecule 2): involved in, IEA

Further genes annotated to more specific terms (2):
- NR4A3 (nuclear receptor subfamily 4 group A member 3)
- SPHK2 (sphingosine kinase 2)
